Organism: Mus musculus
Source: miEAA, GO Annotations indirect mature

microRNAs (11):
- mmu-miR-669o-3p
- mmu-miR-344d-3p
- mmu-miR-17-5p
- mmu-miR-344e-3p
- mmu-miR-126a-5p
- mmu-miR-425-5p
- mmu-miR-669a-3-3p
- mmu-miR-210-3p
- mmu-miR-1912-3p
- mmu-miR-410-3p
- mmu-miR-669a-3p

microRNA set: regulation of mesenchymal cell proliferation involved in prostate gland development (GO:0060782)
